# Charcot-Marie-Tooth disease type 3

Organism: Homo sapiens
Source: Rat Genome Database disease ontology annotations
Evidence codes: IAGP association of genotype and phenotype; ISS sequence or structural similarity

A Charcot-Marie-Tooth disease that is characterized by motor and sensory peripheral neuropathies caused by demyelination.

Genes annotated directly (5):
- MPZ (myelin protein zero): IAGP from OMIM; IAGP from ClinVar PMID:10071056; IAGP from ClinVar PMID:10084540; 15 more
- PRX (periaxin): IAGP from ClinVar; IAGP from OMIM; IAGP from ClinVar PMID:11133365; 5 more
- GJB1 (gap junction protein beta 1): IAGP from ClinVar PMID:10737979; IAGP from ClinVar PMID:9633821
- PMP22 (peripheral myelin protein 22): IAGP from OMIM; IAGP from ClinVar PMID:10078969; IAGP from ClinVar PMID:10093067; 11 more
- EGR2 (early growth response 2): IAGP from ClinVar; IAGP from OMIM; IAGP from ClinVar PMID:17717711; 1 more

Identifier: DOID:0050540
Synonyms: CMT3; Dejerine Sottas disease; Dejerine-Sottas hypertrophic neuropathy; Dejerine Sottas neuropathy; Dejerine-Sottas neuropathy, autosomal dominant; Dejerine Sottas syndrome
Parent terms: is a autosomal dominant disease; is a autosomal recessive disease; is a Charcot-Marie-Tooth disease
